Organism: Caenorhabditis elegans
Source: WormEnrichr library Phenotypes WormBase 2018
Set type: genes associated with a phenotype

Genes (14):
- C15F1.5 (RING-type domain-containing protein)
- Y73B3B.5 (pseudo)
- puf-5 (Pumilio domain-containing protein 5)
- syf-3 (Pre-mRNA-splicing factor Syf1/CRNKL1-like C-terminal HAT-repeats domain-containing protein)
- sup-39 (ncRNA)
- puf-7 (Pumilio domain-containing protein 7)
- mir-1831 (ncRNA)
- eftu-2 (Tr-type G domain-containing protein)
- C15F1.14 (ncRNA)
- puf-6 (Pumilio domain-containing protein 6)
- prp-3 (U4/U6 small nuclear ribonucleoprotein Prp3)
- vbh-1 (RNA helicase)
- puf-10 (pseudo)
- ddx-46 (ATP-dependent RNA helicase PRP5/DDX46/KHDC4 KH domain-containing protein;RNA helicase)

Gene set: oocytes stacked WBPhenotype:0001924
